glomerular endothelium development (GO:0072011)
Homo sapiens, miEAA, GO Annotations indirect mature

microRNAs (5):
- hsa-miR-106b-5p
- hsa-miR-125a-5p
- hsa-miR-377-3p
- hsa-miR-24-3p
- hsa-miR-9-5p
